# ZFP1 (ZFP1 zinc finger protein) (part 1 of 2)

Organism: Homo sapiens
Source: GTRD 20.06
Method: at least one ChIP-seq meta-cluster of the factor in the promoter, -1000 to +100 bp from the transcription start site

Bound genes (5694):
FILIP1L, ANKRD16, ENSG00000213946, SLC11A2, ENSG00000260729, GOLGA7B-DT, SLC9A5, STAT4-AS1, UTS2B, ZNRD2, MCMBP, NGRN, NPM3, LHFPL1, STX16, SOWAHC, EAPP, ICAM3, SAMM50, ENSG00000255236, SLC4A2, MARCHF7, LTO1, SMAD7, RN7SL525P,
DECR2, SH3YL1, ASNS, CFAP99, MRPL12, CACNA1A, PAQR4, QPCTL, KRT19, PIGO-AS1, LOC124903031, AC009961.1, RNU6-9, VWC2L, C19orf12, AC097532.2, HMGCR, MAP3K6, CCDC71, PIK3R1, RING1, KATNA1, ZNF383, RNU6-841P, H4C3,
AFF1, TIMMDC1, MARVELD2, AGPS-DT, NDUFS3, FPR1, NOP10, TMEM259, RELT, ALG1L9P, SELENOI, PLXNB1, PKIG, NDUFV3, SLC35A3, PDF, SNRPB, MYO15B, SYS1, C4BPB, MDM2, YOD1, RMDN3, SUV39H2, COMT,
SBDS, DHX37, ZNF770, GTF2H5, ENSG00000279407, SNX10, ENSG00000280104, RANBP2, SGK1, SLC40A1, ZCWPW1, PCDHB2, ENSG00000267740, TIMM10B, UBE2K, SNTB2, POLR1HASP, FAM227A, DNAJC27-AS1, AMBP, ITGA7, RAD51C, NAT9, CDC37L1, SNAP47,
LEF1, CEBPZ, RAB11FIP5, NOSIP, RNU5B-1, ANXA2R, SLC3A2, WEE2-AS1, THUMPD1, RBM15B, COP1, ENSG00000254275, AC005828.4, C19orf73, TTC1, PPAN-P2RY11, ENSG00000267475, ARMC5, AL161729.1, COMMD9, ZFP90, TRMT6, RPS27A, FAM8A1, DENND2B,
MATN1-AS1, WDR36, GINS2, PIGG, SQSTM1, USP8, RAD51D, KAZALD1-DT, DUSP6, COX7A2, ILK, MAN2A1, SYTL1, PROX1-AS1, LINC01775, ATAD5, ENSG00000256206, LMNB2, HSD17B14, PTPRS, FEM1B, CD276, ZFAND2B, ZNF227, SDC4,
TINAGL1, SANBR, NUDT19, HAL, YIPF2, MET, FYN, PSD2-AS1, CCNA2, LOC124900476, PLEKHG4, SH3BP2, PPIL2, UMPS, ZMYM5, PANX1, LINC01234, LINS1, GPHRB, ATP5MK, ZNF84, CMPK1, LMAN1L, CHILL1, LINC02614,
MRPL36, BMS1P4, MIR638, SSU72, RNU5A-1, ARMC7, AL031432.3, NIP7, HJV, PC, ERCC2, DUS1L, LDB1, POGK, DNAJC30, UNC80, RSU1, EFNA1, SPMIP6, SRRT, DOK6, AGO2, LIG1, AC142472.1, HNRNPUL2-BSCL2,
LINC00216, EIF4A1, NBR2, SHROOM1, CBLL1, ZCCHC7, AP003119.3, AP3B2, TIMM23, RNF166, AC137630.3, AC124067.4, OSCAR, ZNF426-DT, AC079305.1, MEX3D, BCL7A, GORAB, GOLIM4, EBLN3P, ENSG00000272162, H3-3B, ADPRS, ABCA4, ZSCAN32,
FOXP1, USP40, ATP6V0CP3, ZC3H7B, DMGDH, GBX2, PEBP1, CITED2, LOC102723834, SAR1B, PRRC2A, AURKAIP1, COA4, RPL13A, NEDD4, TMT1B, SP2, STX1B, LPXN, KRI1, PDK2, EVA1A, PSMD3, PSME3, ZNF775,
WDR33, HINFP, ATOX1, NCBP3, SELENOF, POLR3A, AC022613.2, ONECUT1, AL392172.1, ACBD4, PSMG4, PPEF1, RHOG, LRP2, MRPL30, SHANK2, MIR375, WSB2, PPP1R8, PDSS1, TBX3, IGFL4, MTF1, FAM131A, RPS19,
MORC2, Z82244.2, API5, KLHL18, MIR4536-1, WFIKKN1, ENSG00000228624, DNAJC19, EHD2, AC106028.2, FAM227B, IRF2-DT, TRAF6, ENSG00000253047, ENSG00000275646, AC004908.2, ACP3, HAVCR2, DNAJC27, CDC42SE1, RNPC3, FTCD, ENSG00000273049, CABIN1, ZHX1-C8orf76,
WDR37, BUD31, MIR3180-4, MARCHF5, ACE2-DT, EXOSC9, SNORD45C, SMNDC1, FASN, WDR47, AC126763.1, CLCC1, ALG8, EMSY-DT, RPUSD4, SLC38A2, STAG3L3, MICU2, VPS39, CLASRP, ENSG00000280331, RPL23, ENSG00000239969, PGM2L1, CDCA5,
ABCB6, ENSG00000270604, ZFAS1, METTL14, ENSG00000215464, CISD3, TUT1, FRG1HP, ENSG00000230438, DOHH, RTTN, ENSG00000257800, TRIM67, ENSG00000252139, AREL1, HMGB1, TRAPPC6B, PTCH1, PGK1, BCAN-AS2, VNN3P, RNPC3-DT, GRAMD1C, SLC17A9, KIF27,
SNHG3, MCM2, ARAP1, FOXA3, CA8, ENSG00000255921, AL358933.1, DCP1A, RASSF7, ENSG00000231113, SOCS5, SLC22A9, ENSG00000215878, ENSG00000256159, LARP1B, JRK, FHIP2A, PRPF40B, POLR2C, AASDH, PTPN12, WARS1, GAR1-DT, KRTAP4-6, SNX14,
ENSG00000266904, EOLA1-DT, NUB1, MISFA, ALG13, ENSG00000261427, AK6P2, JMJD7, PELP1, KLHL24, BDH2, USP14, RPL15, COG2, SLC7A6, ZNF292, TNS1, USP2, H3P1, ZNF114, TRAF7, NDUFA3, H4C2, TIMP1, SCAMP1-AS1,
RUSF1, ZNF20, TMEM43, SNORA74C-1, STARD4, ECSIT, LINC01322, CHD2, SLC25A25, CRYZ, TBL1X, ENSG00000279744, LOC124909425, ZNF484, FBXO30, SC5D, TRMT61B, RPS14, ENSG00000228274, ENSG00000228933, DAPK2, BMF, ZNF8-ERVK3-1, PDIA5, LMNTD2,
LOC100507250, CDC123, FNTB, SLC44A4, ITCH, CTXN2, LSM10, ENSG00000247844, RSL1D1, TMEM208, AL360012.1, LINC01144, ENSG00000248121, SDCCAG8, SLC16A5, AC025048.1, UBR2, PRKCE, JPX, MINCR, NES, DNAAF5, ENSG00000223508, STIM2-AS1, CCAR1,
ENSG00000270299, BTK, METTL5, ZBTB41, WBP1, MRPL1, MOB1A, SACM1L, ENSG00000269749, DUS3L, OST4, CRYZL2P-SEC16B, THTPA, RPS3, RAB11A, FSD1, EPHA2, MIF4GD-DT, SNORD50B, TMEM205, POFUT3, MICOS13, HHATL-AS1, LOC101929609, ELAVL1,
TYW1, DDX11L5, CCZ1B, FKTN, GUCY1A2, ENSG00000261002, NDEL1, GFPT1, PALM, PABPN1, ZNF623, HSD11B1L, ENSG00000279584, EEPD1, DEPP1, VPS33A, UBE4B, TIGD2, HERPUD2, RBM19, MRPL46, AFP, MOB3A, ENSG00000280671, FUT8,
ENSG00000217094, SNORA65, ENSG00000280194, PAWR, IKBKG, ENSG00000280303, PSMA6, ZBTB11, PWWP2A, ZNF143, PCDH1, TSACC, PACSIN2, B4GALT7, FADS1, SELENOP, KRTAP3-1, ENSG00000213783, ADAR, SPIN2B, OXSM, RPS4Y1, SCN4B, NDUFA11, ENSG00000280537,
CRBN, CDK5, RUMY1, AC127002.2, MRPL34, CDC37L1-DT, ARPC1A, CBFA2T2, RYK, GIPC1, OTUD3, ANTXR2, RABL2B, ENSG00000224467, ZNG1F, TRPC1, ZBED8L, KDM1A, DNAAF4-CCPG1, C1RL-AS1, CFAP74, TBPL1, RTKN, CFDP1, E2F8,
CARD8, ACTR3, HSF2BP, GMPS, NDUFA9, GPSM1, MAP3K7, RUSC1, U2AF2, DNMBP, MAGI2-AS3, STON2, RBM12, LINC01671, PINK1, CAT, ENSG00000278487, RGS3, TJP1, PRXL2A, ENSG00000253882, DLG4, TMED2, SLC39A10, PTRH2,
PLA2G4E-AS1, PLPP6, AC242426.2, DAZAP2, PPP1R14D, EIF6, SAMD15, LINC01909, MAML1, APOH, PPT2, DENND4B, ZNF195, KDM4A, MRPL14, IFITM2, KIF15, ENSG00000258539, H4C8, KRR1, ENSG00000230952, MIR3189, IKBKB-DT, PTGES3L-AARSD1, THOC5,
KLF11, AC009133.4, GTF3C5, H2AZ2, COPS7A, RN7SKP175, TAF3, NOS3, IQCH, MRGBP, ETNK1-DT, ARPP19, SRGAP2, TMED7-TICAM2, MLST8, ZNF786, SLC46A1, CCDC88B, ENSG00000259060, SNAP23, CCDC69, AC018761.2, EFEMP2, NREP, ENSG00000260152,
VWA7, ENSG00000261094, TMEM184A, BECN1, UNK, TMED7, LONP1, C16orf46, GPER1, NKIRAS1, SHF, C1orf210, MIR4754, WWTR1-AS1, IRS1, GSTO1, DCUN1D4, GUSBP1, DSTN, AC117394.2, ZNG1E, SNX30-DT, AL645939.4, GPR158, MRPL53,
CCDC57, PDXDC1, TRAIP, RCOR1, ENSG00000196096, ENSG00000245958, AHCY, B3GALT6, NBEAL2, MRPL40, DOCK4, DONSON, EP400P1, YBEY, CCNL1, TMEM268, IKZF3, ZBTB34, TBC1D8-AS1, EOLA1, MSANTD2, BROX, CHM, ENSG00000256030, EMC4,
NPLOC4, PDCD6, WDFY1, PPCDC, RHBDD3, TMEM167A, AC027601.3, ENSG00000259641, PHB2, TF, LRP6, MAPK6, KIF12, GIHCG, TIMM29, AC133552.5, ACSL3, TLE3, FAM21EP, CSTPP1, MCM7, NOL8, ZBTB45, C12orf43, FASTKD1,
ZNF644, IQCB1, AL592402.1, LOC124904917, ING4, FDXR, ENSG00000271040, SLC2A4RG, CEP57, LINC01770, UPF3A, DNTTIP2, LINC01820, MIR7973-2, TRDMT1, FPGT-TNNI3K, TRGV7, ENSG00000105793, IPO11, UTP6, NECAP2, TIGD6, ENSG00000244255, RMI2, ENSG00000264538,
RNU6-874P, STK17A, RNU6-826P, RBM45, RAET1K, AC027644.3, MCM6, OSGEPL1, SHC1, EFCAB7, MTFR2, ENSG00000237601, FOXN2, RNU5E-1, CBLN2, ENSG00000255104, ZNF397, SYP, LYNX1, R3HDM2-DT, RNU6ATAC, TERF2, ENSG00000182057, RNF19B, PANK3,
SRP72P2, SMPD3, OGDHL, TOP6BL, BMS1P4-AGAP5, GCNT3, DCBLD2, RSF1, SVIL-AS1, ALDH18A1, RNVU1-27, ZFR, CPNE1, SLC27A5, CFL1, DDX56, PPIC, LYSET, PIP4K2B, MRPS31, NXF1, EXOC5, DR1, WRAP53, ENSG00000272384,
LOC124904634, IL18R1, RNA5SP19, PTPN2, MTERF1, ZNF579, HSPA8, CDCA8, MAP3K11, ENSG00000226212, C2CD2, SCARNA17, LASP1, HSPA5-DT, KAT5, CRCP, NDUFA6-DT, DNAI4, AC011445.2, ENSG00000224358, JRKL, FUT6, MED7, CFAP20, H2BC18,
FAM193B, POLDIP3, HRC, SF3A3, ENSG00000262772, ZNF212, CCT4, SOS1, HMOX2, KAT2A, HIVEP1, HACL2, GNAL, ZNF23, AMOTL2, HSPA2, LINC02275, NFE2L1-DT, CRYZL2P, BPHL, MRPL39, SLC25A10, TTC31, USP38-DT, ENSG00000233396,
ENSG00000231207, SLC18B1, ENSG00000214900, RHBG, LINC02243, ITGB5, ITGB1-DT, METTL15, PTBP1, KCNC3, SLC50A1, SRA1, DDO, BCL9L, TMCO2, FCGRT, MBD2, BBOX1, DPH1, PRKAR2A, DNPH1, ENSG00000261553, PTMS, HTD2, KIF1B,
AL109811.4, HHEX, ENSG00000258655, ZC3H4, ENSG00000167807, ENSG00000262587, ABRAXAS2, TMEM25, IFI35, AC067930.1, ENSG00000249096, PYGO2, UBAC2-AS1, TCEA2, ENSG00000242154, LINC02324, FGFR4, SEZ6, FAM114A2, ATAD2, MAPK8IP3, ENSG00000276784, ALS2, GBX2-AS1, CTR9,
TUBB2A, NFKBIL1, PRPF8, TTLL11, PABIR1, C5orf63, PCED1A, NRP1, SLC23A1, RBFOX2, SCAMP2, HDDC2, POLR2J4, RNU6ATAC39P, MIMT1, CALCOCO1, ETS2, SLC22A11, KCNC1, RPL10A, SHC2, NDUFS7, CANT1, ENSG00000283619, CETN3,
PEX3, CCDC142, DMKN, RAD54L, ENSG00000241462, ZNF426, AC002456.1, MYNN, ISLR2, EPHA6, ENSG00000273734, FCHO1, LOC388282, EEF1A1P45, KRTAP5-14P, SEPTIN10, AURKA, MTNAP1, HLF, SNORA24, PARGP1, ABHD14A, ENSG00000196295, ACOT13, POMT1,
ENSG00000255234, SLX4, IL6, NDOR1, RTEL1, NEDD4L, ENSG00000100101, RPL9P14, HRH3, ASGR1, RNVU1-26, DLG5, MLF2, DDB2, RPL29, NSUN3, DBI, CAMLG, SAFB2, FAABTP, COPZ2, UBTF, MTMR9, TRIM14, RN7SL1,
MED24, PTDSS1, LOC100507562, HNRNPDL, CELF1, POLR2B, RHOBTB3, TPK1, ZNF420, EEF1A1P23, TXNDC9, TMEM169, CEBPA, TSSK3, RBPMS-AS1, H4C5, DRC9, SPTSSA, PPIP5K2, DNAJC14, GLMN, DOLK, NQO2, ENSG00000263219, FXYD6,
ENSG00000271380, APOM, TAB2, Y_RNA, SNORD15A, METTL21A, AUTS2, ENSG00000216331, ENSG00000235214, SNAPC5, COIL, PCGF5, DGAT1, C1GALT1C1L, PSMC4, ENSG00000260156, ASF1A, GTF3C3, GTPBP3, MBIP, SLC66A3, ENPP3, RTBDN, EXOSC8, MRM2,
ATP2B4, BFSP1, GPN3, PIP4K2C, AL499627.1, CAP2, ENSG00000223653, MTA2, RIC8A, ENSG00000261431, ATP6V0C, HSD3B7, KIF23-AS1, PICK1, MCM3, RPL18, ENSG00000206090, BAIAP2, GPHN, ODAD4, ACTN1, KIF23, ZNF253, TFEB, CERS6,
ERCC4, LINC01012, VPS13B-DT, SLC12A2-DT, TRAPPC5, NUP93, LINC01484, MRPL27, SRSF11, SPRYD3, CKLF-CMTM1, GSPT1, NCOA7, RNY3, SP3, RRP36, MALSU1, UHMK1, ENSG00000258325, GTPBP8, PHF12, ENSG00000158747, ENSG00000279775, BMS1, RALGDS,
IGF2R, BTRC, ENSG00000278050, SLC1A5, AC009269.5, VDAC1, USP54, UBR5, NCOR2, FASTKD5, DNAJB11, UICLM, ENSG00000262879, AL353622.2, DEK, PCNX4-DT, SMARCA4, DKC1, TSFM, ZNF202, COA6, RUNDC3A, VTRNA1-3, RAB31, PCBP2,
EFNA4, KLHDC1, CTDSPL2, ATF3, ADAMTS13, UBE2I, TESK2, H1-0, NBAS, TRAPPC8, SCG5, NOL9, NEK1, RRS1, SNX18, EIF2AK4, PPP6R2, FAM169A, PSTK, AMD1, DYNC1LI1, EMG1-1, GALE, ENSG00000223478, PSME3IP1,
MAN2A2, ANAPC5, GDF9, CCL5-AS1, LDAF1, LMF2, C11orf58, LINC01990, THUMPD3, HOOK2, KANK1, ENSG00000260249, ROMO1, HELQ, TBX15, TOR1A, RNF138, TAF2, DNAJB9, TSLIG3B, RAP1B, DHFR2, ENSG00000262801, NPPB, SDHAF3,
C1orf122, LRRC8C, AC007601.2, P4HA1, SHBG, ZNF250, NBPF25P, SMIM12, MACROH2A1, PTPN11, ABCA17P, STRADB, SLC26A11, RCOR3, SURF4, CLDN4, CCDC150, DCAF11, AL158152.2, GLMP, AFAP1, ZNF134, ENSG00000260213, TXNRD2, IST1,
ASB16-AS1, KLHL27, GPATCH4, ENSG00000237980, RTEL1-TNFRSF6B, PRKAG1, CPSF6, CNPY4, SNX30, LOC124903387, TRIM74, SPRY4, SAP30L, UTP25, AC008750.5, ETAA1, ENSG00000230121, PSMA3, MZT2B, ZNF781, STOX1, ENSG00000254635, CETN3-AS1, ENSG00000263370, SLC16A13,
AOC4P, TVP23B, TUBA3FP, BAG6, IFT140, METTL6, H4C12, STRIP1, TMA16, DDX11-AS1, DYDC1, METTL9, SACK1D, S100A4, AK2, ENSG00000213888, ADGRA3, MAP1LC3B, CLK1, NKAPP1, RNF103-CHMP3, AP4M1, RPL31, SLC44A1, LINC00261,
PPP3R1, ENOPH1, ENSG00000163156, ENSG00000254929, LSM14A, ZNF562, ZNF862, ID2-AS1, HPR, VPS37A, ENSG00000261717, FARP1, ERBB2, DBNDD1, IRF2, ATF6-DT, ENSG00000231856, ARF3, ZNF331, ENSG00000275161, ZNF222, KCTD3, RNU6-563P, TTYH1, ATP5MF,
WTIP, NSG2, U91324.1, HOXC-AS1, ZNF628, POLG, AC211476.2, PIGL, CA12, AMACR, VEZT, CCDC12, METTL2A, HEG1, ENSG00000277112, EMC3, SAXO2, STX16-NPEPL1, GLDC, NPC1L1, AC002470.1, BARHL1, ENSG00000197912, RAMP1, CDC73,
NDUFA5, UBXN1, VEGFA, ARFGAP2, RFX2, UQCC6, HPS4, VASH2, HECTD3, FDX2, MAMDC2, SNAPIN, RUFY4, POP4, HNF1A, ENSG00000229388, ENSG00000213486, MEPCE, PFDN4, HNRNPUL1, CFAP65-AS1, AC008522.1, COBL, CASP10, E2F3,
PIM3, ENSG00000228782, IFT20, ERLIN2, ARRDC4, BNIP1, PIKFYVE, PYROXD2, RPL32P3, ZSCAN12, SUGP2, ZNF622, ZNF425, RSRP1, ENSG00000246889, EAF1, IMPA2, RAB11FIP3, ENSG00000256861, CHDH, PTDSS2, TTC7A, CHST13, ACAD8, PPARGC1A,
AC073657.1, CATSPERG, STX3, ENSG00000120709, ARL6IP5, ARHGEF12, ENSG00000184220, TRIB3, RCL1, HAS2, AGAP1, LRRC75B, PGGT1B, SNRPE, ITPRIPL2, CACNG2, MED23, ELOVL6, TTLL13, NDST2, DLG2, ZNF232, HARBI1, LGALS3BP, YTHDC2,
USP39, RFXANK, EVA1B, NKAIN1, NUDT13, ENSG00000269388, GABRE, TPM4, BPNT1, EIF3E, CCDC18, EXOSC6, MAPK8IP2, UBP1, DNPEP, AC008738.6, ERMARD, ANXA4, SOCS7, DHRS4, SH2B3, ABCA1, HES1, ENSG00000223797, CYP21A1P,
STMN1, TMEM198, RHEX, MGAT4A, CDK2AP1, GPHA2, ZNF354A, OGFOD1, PAQR9-AS1, ZNHIT6, TMC8, ODR4, AP000894.4, NCOA4, ALAS1, H2AC13, PGBD1, MIR3926-2, HS2ST1, GPT, MGRN1, PCMTD1, ZBED6, ZIM2-AS1, GADD45B,
HSPA2-AS1, ZC3H11A, FNTA, ADH5, ENSG00000277602, ENSG00000237166, IFI30, GBA2, AC073508.3, SLC6A12, RNU6-599P, TNFRSF1A, TMEM102, CEP68, GCN1, ENSG00000260806, ZNF783, TCOF1, RMC1, PPT2-EGFL8, MAP2K2, MBLAC2, PCBP1, SIKE1, AC007780.1,
THOC3, TRA2A, GPR160, ZNF830, VPS18, ENSG00000144455, FBXL12, CHIC2, RAP2A, ZNF570, AL021878.2, WDR25, METTL1, UGDH-AS1, PGAP4, ENSG00000139323, MED15, CHLSN, TICRR, ASXL1, TMEM150B, DNAH11, LMTK1, KANK1-AS1, NCAPH,
APOE, SNHG12, TNK2, GAR1, PSMB3, CTSB, ENSG00000279691, MYG1, SCAMP5, MICB, ANO10, DNAAF4, NXN, PIM1, CES1, TMEM167B, CLK4, KHK, AC080013.5, NSD2, ZDHHC12, FAM43A, AC114271.1, RPL26L1, SDHAP1,
SMG1, CHMP4B, SEMA3B, MAFB, CUX1, LINC-PINT, INTS6, PDS5A, LOC124902769, AC007637.1, DCP1B, RAB5C, ENSG00000111850, DAPK3, MTERF4, C4orf36, SMAD3-AS1, FOXJ1, ARID1B, EPOR, CDK5RAP2, A1BG, ABCA3, RNVU1-7, ABHD5,
U8, ENSG00000232874, BRF2, AXIN1, FRS2, AC020978.4, HIBCH, FAM174A-DT, LOC124900291, PALB2, TOMM40, MAP2K1, ELOVL2-AS1, ACTL6B, FAM86JP, PKD1P6, NSUN2, ANKRD17-DT, ARSB, LINC01293, KHDRBS3, ZC3H10, ENSG00000255727, TOMM6, DRD3,
RPL36A-HNRNPH2, PGBD5, SMIM26, ECHDC2, CENPP, SLC4A1AP, HS3ST2, GLO1, NUDT18, USP19, ATXN1, ENSG00000256100, PPP4R4, ADAT2, ANKHD1-EIF4EBP3, RRP1B, ACACA, ENSG00000279446, ITFG2, FANCM, NRF1, ZNF19, N4BP1, AEN, APOF,
AC005537.1, ACLY, RIF1, NUP43, ENSG00000151327, DDIT4, YY1AP1, DCTN5, STX10, TMEM179B, MRTFB, LOC124905134, ZNF778-DT, ENSG00000267261, ATP1B1, C15orf61, MBTPS2, NET1, AGFG2, ENSG00000159216, CNNM4, DPP4, FNBP1L, PRKCSH, HACE1,
GOLGA4, C1QTNF6, IQCH-AS1, PPAT, AL353747.2, KIF22, ZNF79, DCPH1, ENSG00000244382, LINC00921, COPS8-DT, ENSG00000280053, CBY1, MSH5, NRN1L, ZNF233, ENSG00000228825, ENSG00000227036, LINC02739, ABHD3, AGAP3, PPHLN1, UQCRQ, ENSG00000225506, ENSG00000227589,
CEP290, ENSG00000251184, TIGD1, DHX9, ENSG00000255585, PECR, FAM161A, MGAT4B, BMP4, H2BC5, PRPSAP2, LINC01275, AC083843.2, ZNF721, BOD1L1, ENSG00000263934, SLC1A4, CHRAC1, ENSG00000272721, PDLIM7, ARHGAP23, PPIG, CITED4, ABHD10, NCBP2AS2,
FRRS1, ENSG00000233780, PHGDH, TEX14BP, MCFD2, ING1, XRN1, JMY, UBE2G1, CDIPT, ENSG00000272086, AKAP2, NCAPG, CNPY2, LRWD1, MED8, SSRP1, NMRAL1, NUSAP1, MIEF1, TRAPPC12, TTC12-DT, PSMD6, NDUFS6, AL445490.1,
PROX1, PWWP2B, SPEF1, CCDC163, NFS1, MIR4512, ENSG00000234690, CENPA, LAMP1, PRKAB2, ACADVL, KAZALD1, R3HDM2, GCLM, SCTR-AS1, VCF1, AL732314.6, SWAP70, CFAP418, NEK2, CDIPTOSP, PPP6R1, DVL2, VMAC, ANKIB1,
AC092140.1, RRM1, DPP8, FMNL3, ENSG00000270316, ENSG00000272617, MROH1, TBCK, NUP54, ZNF518A, MTCO3P12, ENSG00000283352, ENSG00000271002, SOX2-OT, MIR6771, RRM2, HRAS, CAPNS1, RPS15A, RN7SKP92, ENSG00000253695, ABT1, NELFA, PRRT1B, TRABD2B,
MTHFD2, NCAPH2, VPS33B-DT, CCDC146, TNIP1, CABLES2, MIR4435-2HG, MIR1322, RPL22L1, LRRC8B, PHC2, PKLR, ENSG00000236352, ST13, AC026401.1, MRPS18C, IZUMO4, CTNNB1, ENSG00000260233, CMTR2, METTL8, H1-4, NOB1, USP9X, ERCC5,
TTC9C, RIN1, PJA1, AIPL1, UVRAG, ENSG00000259171, SCLY, CHURC1, ENSG00000228816, FMNL2, TBC1D4, AC145285.6, SIX5, DUS2, AC016405.2, STK32C, RPL27A, GYS1, CXCL12, GLUD1P2, APOL2, RBAK-RBAKDN, SNHG11, FAM133B, CBX7,
ENSG00000258653, JADE1, ENSG00000259784, PIK3IP1, FSIP1, CHMP1B, BIRC2, GOT2, ZBED5, ALDH1A1, ZNF3, BANF1, PLEKHA4, PHTF1, ENSG00000203706, ENSG00000279663, LOC100652967, ZNF778, SYNCRIP, POLG-DT, MTHFD1L, SRD5A1, ANAPC7, RRAGA, TRIM47,
ELMO1, C4orf46, PEG3, EGLN2, RPL3, ENSG00000165121, MRPS23, RPP21, ORMDL3, MIA2, ENSG00000255054, TNNT1, SLC35A5, TTC3, TTC17, RNF103, AL080276.2, NUDT5, ZC3H13, MIR4437, ZNF527, BRMS1, POMP, POGLUT2, LINC01285,
ARL5B, SCNN1D, NDC80, KANK4, KPNB1, RPL22P19, DDIT3, SNRPB2, DAP3, EPG5, ATP23, KRT8, ENSG00000231188, LARS1, SPECC1L-ADORA2A, AC242426.3, ARHGAP25, ENSG00000174840, GATC, PEX5L, TRIM50, FRG1BP, OARD1, LTBP1, DNAJC18,
EIF3A, EIF2A, AC073389.1, SLC24A1, BBS9, FAM76B, GNPTAB, LARS2, YJU2B, GOLGA8A, SOX13, ANP32E, ENSG00000281010, KLHDC4, RAPGEF6, TMC7, IL6ST-DT, IFT74, CCZ1, LINC02985, NUP62, OAZ1, TMEM216, MYO19, SLC27A2,
BCAS1, ENSG00000268870, STAT6, COG8, SPHK1, LINC02351, ENSG00000279901, AP2A2, CPEB3, AC008443.4, RNU7-1, TMED5, ZNF76, ACYP2, KRTAP2-3, ENSG00000246250, SEPTIN7P2, HERC4, ENSG00000272869, TMEM51, GSX1, EMC1, CDK5RAP3, ACY1, MANBAL,
TARDBP, SLC6A6, AC084871.1, LTAP1, BORA, VESTAR, PAFAH1B3, AC012306.2, LTBR, ANKRD17, ATG3, IFT38, GGA2, TYW3, ENSG00000205464, NCAPG2, CLIC1, AHSG, ENSG00000256950, CHD9, SUDS3, LINC00485, PAQR9, FAM13A, TIGAR,
ELL, KHDRBS1, KRAS, ZNF653, DSTYK, NFKBIZ, THAP5, AC073263.2, ARNT, NUP153, AAMDC, ADPRM, FBXO5, CD320, LINC00680, MAPT, EEF2, CHGB, TEDC1, MOGS, NGEF, WDR5B-DT, FDPSP4, EFL1, NOXO1,
ENSG00000267001, CHTF8, LLGL2, VCPKMT, MIR300, KANSL3, LSM11, METAP2, NACA4P, MEMO1, SCAND3-AS1, ZCCHC2, WDR48, GOLGA5, ENSG00000272524, QRICH1, ENSG00000188002, MRPS7, AP3S2, MNT, RBAK, WDR24, EXOC2, SLC35H1, NR1H3,
UBOX5, SSTR5-AS1, SDC2, ITK, GNA13, CCDC9B, VASP, MYH9, CILK1, SGK3, POLR3E, PHYH, PELATON, ART2BP, HTR1A, LRRC37A3, C4BPA, EPCAM, ASAH2B, GOLPH3, RNF141, RPL36, SH2D6, ECI1, KIF16B,
EDC4, SCARA3, DENND5B-AS1, DNAH2, LINC02997, SLCO2B1, FBXO11, MAMSTR, ZUP1, HEATR5A, UBE2L3, CDKL4, SECTM1, ARF1, FOXA2, CDHR2, ENSG00000267174, SETD5, RPTOR, SLCO4C1, CSTF3-DT, SMIM13, HOMER2, ENSG00000259867, NDUFAF1,
AL109945.1, AC091979.2, TMEM198B, ATG7, ACTB, CCDC134, HPCAL1, ENSG00000267036, ABCC2, AGMAT, ATF5, JUND, ZNF207, CLDN1, ZNF182, ZNF529-AS1, LOC100506235, AL358115.1, ENSG00000264772, CDK19, UBASH3B, LINC03143, TLNRD1, F2, ZNF84-DT,
TJP2, ATP1A1, GXYLT1, SDCBP, AC093503.2, MNMIP1, PSTPIP1, MYO5C, TIMM50, DHH-AS1, KRT10, ZNF529, NCOR1, GMNN, DNAJB12, FAM86B1, ST3GAL2, IL34, ZNF350, RUNDC1, EPB41L4B, AL355870.1, CA5A, NRSN2, TEX14,
CCT6P1, ADCY4, AGPS, PPFIA3, VPS13B, ENSG00000272969, C17orf75, POU2AF1, DCTD, ENSG00000225650, REPIN1, NOXA1, CHST12, MICU1, AFMID, ZNF821, LMNA, ATP6V1G2, VAMP1, ELOVL2, SRARP, MIR7-3HG, ENSG00000280139, SRP19, INTS6-AS1,
BTG1, HUS1, DNAJB1, SNX12, ANGEL2, DENND6B, STARD3, AL513165.1, ENSG00000261574, MTIF2, MRPS16, STARD9, AC145207.7, KCNAB2, ZFP37, RPAP2, DRC4, ZNF25-DT, ENSG00000275406, PRKCH, CHMP6, BBIP1, DCAF16, ENSG00000274760, SLC7A6OS,
ANKDD1B, TSR2, NDUFAF7, COX11, SGPL1, ELAPOR1, UBE2Q2P6, RPL38, DRG2, BMERB1, ZNF852, YIPF3, PRPF6, POLR3B, ENSG00000261054, TENT2, MARCHF4, TBC1D22A, SLC12A4, PRPF40A, ZNF256, RPF2, MTMR2, METTL14-DT, AC243571.2,
COPS6, GSTM4, JSRP1, ADGRB3, SAT1-DT, DMAP1, CYP4F3, AC008121.2, MYL6B, SLX4IP, FKBP1A, AC114730.1, ENSG00000270090, RNU1-1, BCL2L11, EFCAB13, ZNRF2, ARHGEF17, TACC1, DSN1, TMEM123-DT, RPL12, USP38, ZFYVE19, ALDH3B1,
NFYA, CROCCP2, LOC100996437, CD247, AC008440.3, ARHGEF2-AS1, NSA2, LINC02777, INTS13, MRPL44, EXOC6B, RN7SK, AL163953.1, MIR3142HG, SMARCAD1-DT, BRD3OS, USP34-DT, EIF5A2, SMG8, CTTN, CBX3P2, MCM9, MYORG, SPACA6, PIERCE1,
AGK-DT, GNL2, CARS2, STAG3L5P, CDK11A, PDE4A, ZC3H3, LIMD1, YAP1, ENSG00000271991, ZCCHC8, ZNF106, DKKL1, AIDA, SNAPC2, METTL25, MIR5696, DHRS1, SIRT1, HID1, TLCD2, PDK4, TIGD5, NCAM1, DLST,
ZW10, ATAD1, CHURC1-FNTB, MNX1, ZNF91, RSAD1, SNAPC1, NARS1, YWHAE, NDFIP2, MIPEP, ZNF740, PDGFRB, TOMM22, TRAF2, MDN1, CCDC25, CEP83-DT, NKPD1, LPAR6, ENSG00000283528, AC004233.2, PEX14, NQO2-AS1, NCOA2,
CLK2, TMEM62, AAAS, FBXL9P, HSPA6, MCCC1, ORM1, LINC00853, MICAL3, FAM174A, ATG4B, ABCD3, DTD1, ZNF606-AS1, LINC02259, ENSG00000226580, APPBP2, COQ4, TMEM217, IP6K1, CNP, MYO1B, DHX38, FAM228B, SYS1-DBNDD2,
CDR2, MARCHF8, SNX15, ADAM29, PARP1, SGSH, SHMT2, CAPG, LDHD, C11orf68, CFB, TAF4, NR1H2, UEVLD, GREB1, ENSG00000251445, FO704657.1, HMGXB3, USP10, SPMIP4, SELENOH, MED17, KLF10, TMEM14B-DT, SELENBP1,
MRPL47, ADK, SARDH, GINM1, LINC01843, PNKD, EXTL3, HSPA1A, SPICE1, RAP2C, MYO15A, YPEL3-DT, ATP13A4, RNU1-51P, SUMO2, TTC28, GATA4, TEX10, COCH, LOC105377329, ERGIC1, CDIP1, AFG2A, AC093904.1, MIR4673,
PLEKHM1P1, CPB2-AS1, TBC1D16, BTBD16, PON3, MPST, DRAM1, ENSG00000254079, ENSG00000279306, DPY19L3, RPL35A, EWSR1, RASSF1-AS1, ENSG00000223398, TBL3, ATF6, ATP5MC2, GFAP, PLCXD2, ENOSF1, TRAK2, EIF2B5, TRAPPC14, LRRC28, DHX35,
RN7SL82P, LIN54, ENSG00000215790, AC026191.1, G3BP2, TTI1, ENSG00000255507, PEMT, AC016876.3, HSP90B1, POLR3G, SLC12A2, DAGLB, PGD, CTDSP1, ENSG00000266501, AC011498.1, MIX23, PYM1, ENSG00000279930, BORCS5, DLGAP4-AS1, GNAI2, STIM1, CIC,
RAMP2-AS1, CNTNAP1, ENSG00000273724, ENSG00000251015, TMEM131, PRRT1, SPATA20, ENSG00000277782, PLOD2, ZFYVE27, TRIR, STAG3L4, CHFR, EDF1, AC006064.1, ENSG00000225511, AQR, ESRP2, TSC2, NEMF, ITGB1, KLHL20, AAR2, ERCC1, NNT,
PKD2, ENSG00000255121, PPARG, SNORD25, GNPDA1, AC005342.1, GRM2, ENSG00000280129, EPHB4, AC040914.1, C1RL, SOCS3, ETFB, TMED8, IMPG1, GSTA4, RNU6-880P, NINJ1, CCDC90B, FASTKD2, ZNF544, POMGNT1, CIZ1, ENSG00000229143, RIT1,
ZNF217, SAP30-DT, LGALS8-AS1, EMG1, FBXO17, PXMP2, SETX, ZNF792, AC015795.1, SCARA5, ENSG00000259349, ENSG00000278400, PCK1, DCXR-DT, LDHA, DHX36, KDM8, CLEC16A, RPL13, CCS, UXS1, BNIP2, PDE4C, TLCD3B, ZNF629,
AC137834.2, GIN1, PITHD1, ENSG00000225880, ENSG00000227383, ZNF337, AC078802.1, PCID2, AP001160.3, ENSG00000258924, CDK14, PLK2, ENSG00000227790, CSRNP2, ENSG00000258527, H3-3A, TRIM65, BRPF1, AC005041.3, AL355803.1, DNAJC17, AL691403.2, STXBP1, APOB, RBM12B,
PHF5A, LAPTM4B, ENSG00000273155, RAB6A, ENSG00000224157, HIVEP2, PCBP1-AS1, ENSG00000228327, STARD5, AC092120.1, DEDD, RPL21P42, AC007250.1, GPR19, CT75, RPL26L1-AS1, SNORD55, CCDC13-AS1, CFAP210, SP100, HOXA1, KIFAP3, ART4, CXCL17, KIAA1217,
C8orf33, LCN8, LSS, ENSG00000283590, ZMAT1, CNBD2, NUCKS1, THAP7-AS1, HSF4, CSMD3, LINC01126, BORCS8, KAT6A, FBXO44, SLC25A42, RNU4-1, C12orf57, AP003306.1, LRP12, DYNLRB1, CDC25C, RSPH3, ADIPOR2, SORL1-AS1, PTGR2,
ENSG00000237963, TAF12, NR2F1, ENSG00000260274, BOLA3, PELI3, ENSG00000257878, VPS29, ENSG00000283245, SEH1L, PPP2R1B, RNU6-433P, ZC3H12A, IFT56, BRCA1, SMARCC2, FOXRED2, TMCC1, CCN2, GUSB, CNKSR3, AL450468.2, AC073957.1, SYNE2, TMEM123,
MCM8-AS1, LIPT2, ENSG00000124593, HLTF, AC245014.3, RUSF1-DT, LPIN1, ACAA1, RGS12, TEAD3, CCDC59, PNPLA3, TAF9B, TIPARP, ITFG1, ZNF799, ENSG00000276470, ENSG00000273432, IDH1, MDH2, PCBP4, GLI1, CWF19L1, AC130343.2, ARFGEF2,
ENSG00000183586, ZMIZ1-AS1, PLSCR5, CRK, PRDX1, ENSG00000259080, ACBD5, TGIF2, KRTAP10-5, CSNK1G2, RNF10, LINC01664, NQO1-DT, KCNQ2, DNAJC7, HSPE1-MOB4, MRPL38, RNVU1-19, ENSG00000224897, FRG1, AP002414.5, ZNF669, RLF, SCAT1, PRSS48,
STKLD1, ZMYND8, PRRT3-AS1, DSP, ZNF616, EIF5B, ZNF174, RPS23, TTL, LRRFIP2, SLC17A1, ATG5, TMEM126A, RPL23AP79, AP003128.1, BABAM1, WASHC2A, ZNF384, C2orf78, HDHD3, THAP7, ZBTB38, PPP1R15B, RPSAP31, PSCA,
CSNK1D, DNAJA2-DT, ANKRD26, RFC4, HDDC3, FGD5-AS1, SORBS3, TEAD4, KIAA1143, LINC01623, DNLZ, BZW1-AS1, RPL37A, PTPRG-AS1, LSM5, ZNF280C, LOC100505985, LAMTOR5, RAB43, EBF4, PHF23, SMARCD2, LOC101927822, TSGA10, PLEKHB1,
TMEM272, SLC22A23, FGFR1OP2, UGDH, AC068418.1, SERPINF1, ENSG00000254860, STK25, TTC14, PAN3, AL139230.1, AL136131.3, CEBPB-AS1, ZSCAN16, OSBPL9, LINC00886, FLT3LG, AL807757.2, GLUD1P3, TUBG2, ZFPM1, AC078846.1, RNF220, IL4I1, LRMDA,
LOC107984851, ZNF624, YARS1, SPAG8, CTSD, ENSG00000232445, RFC5, EIF4G2, NPW, ZEB1, GFER, CFAP54, CNST, RGN, DYNC2I1, PGM3, WDR11-DT, ENSG00000247324, ENSG00000204709, AL137802.2, ZNF264, AIRIM, ABI2, ABLIM3, HNF1A-AS1,
SCRT1, Z93241.1, ENSG00000267144, C6orf89, HAMP, SNX11, ENSG00000251151, EML6, TPRN, TTC12, CPE, MPLKIP, INTS12, HEXA, TMEM106A, FTCDNL1, CLCN3, PUS7L, TRIM39, CCDC82, MAP3K10, RNU2-17P, CLU, ACE2, HSPB1,
BLOC1S5, TRIM26, ENSG00000248092, IPO7, SLC25A36, PSMB1, TRMO, TMEM170A, RNU6-237P, ENSG00000245059, AC245014.1, TRIM41, DNAJC11, RPS4X, NR2F6, DPY19L4, RNU6-1276P, TRUB2, GOLGA1, TNFSF13, PTBP3, RAD9B, PSMG3, FRMD6, LINC01586,
POC1A, ENSG00000251357, RGS20, ENSG00000261067, TSPEAR-AS1, MFF-DT, CENATAC, SLC2A9-AS1, CYP8B1, MTF2, ORC5, TFAP4, KCNK7, MUS81, MYL6, CCDC86, SAXO1, TTC41P, RALGAPB, ACSS2, GRAMD1A, BICDL1, BSDC1, MIR548AQ, AL020997.2,
PPP1R3C, TMSB10, RNF157-AS1, SNAP25-AS1, PPWD1, ENSG00000254854, SNORA13, RNU6-1309P, RPP14, DCAF12, LRRTM3, SCAMP1, PLK1, FBXO34-AS1, REXO4, R3HCC1L, AC015917.2, RIOX1, ERMP1, ENSG00000272822, TEX48, LINC03064, SP6, TTC8, AC005696.1,
MVB12B, IER3IP1, H2AZ2-DT, WASH2P, AL356652.1, ADRA1A, ZBTB11-AS1, HNRNPUL2, ELAC1, NUP205, TOP3B, QKI, AC012485.1, RUSC2, FAM13B, ROBO4, TRIP4, BISPR, RPL27, ITIH1, GGA3, SNORD58B, PPP6R3, RSRC2, GPX1,
RGP1, ZFAND1, MTMR14, PON2, ZNF512, DPP10, YWHAEP7, UBR7, GPN2, ENSG00000268744, AC087521.3, AC090844.2, ENSG00000238279, ENSG00000273171, NR0B2, MANSC1, PPCS, ANTKMT, ZNF268, ENSG00000264920, ENSG00000228801, MAFK, E2F6, SULT2B1, PARP16,
MXD1, HPS6, YBX1, BET1L, COX16, LOC105370645, CDKN1B, ENSG00000230021, PTPRG, RSPH14, RN7SL444P, TENT5A, LACTB, STIL, TOMM5, FAN1, DDX3X, MFGE8, CCL20, FAM237A, ZBTB35, TACC3, PNPLA8, MKKS, RNU5E-4P,
AGFG1, ENSG00000228144, SUPT7L, KCTD9, TPT1, MIR3913-1, EIF4G3, YWHAQ, PRRG2, MAPK14, LINC02410, VANGL2, RBMS1, MIR4665, ZNF491, SDHAP2, NUTM2A-AS1, LINC00957, ENSG00000237753, PSMA2P3, CAMK2B, OSBP, GMIP, AL157400.5, FREM1
